# pyrimidine degradation pathway

Organism: Homo sapiens
Source: Rat Genome Database Pathway Ontology annotations
Evidence codes: ISO sequence orthology

Those enzymatic reactions involved in the degradation of pyrimidines.

Genes annotated directly (1):
- DPYS (dihydropyrimidinase): ISO PMID:8307005

Identifier: PW:0000864
Parent terms: is a pyrimidine metabolic pathway
